PD132704
Homo sapiens, Probes & Drugs

Targets (8):
- LDTB: inhibitor; covalent
- DACB: inhibitor; covalent
- OXA-48: inhibitor; covalent
- PBPB: inhibitor; covalent
- MEN1 (menin 1): biochemical pActivity 5.0
- FFP: biochemical pActivity 4.1
- LDTA: inhibitor; covalent
- KMT2A (lysine methyltransferase 2A): biochemical pActivity 5.0
